Gene set: PMC6800510-supp 071423.119 Supplemental Table S2.xlsx-RFMN NBC U12 IR-geneName INSR
Species: Homo sapiens
Database: Enrichr library Rummagene kinases
Study: PMC6800510
Set type: gene sets mined from supplementary tables of open-access papers
Resource: https://rummagene.com/

Genes (256):
SMC3, RASGRP4, RHBDD2, TMEM150A, HPS1, SLC12A4, HTT, EXOSC5, MARCHF6, CHD3, VPS35, TCEA3, POLR1E, CYBA, EED, SNRPE, NCBP2L, ALG8, POLR2E, CUL4A, GBP5, EDC4, MAPK13, SLC25A14, CDC50A,
STK11, SRI, VAC14, DRG2, TMEM33, PARP1, PCNX3, POLR3C, POLR3H, UBL5, FKBP3, RNPC3, BRF1, PSME3IP1, NCBP2, WDR1, MYH9, EIF3K, CLCN7, VBP1, VPS25, ARL2, THOC2, WDFY1, HMBS,
GOLGA7, NCBP1, SETD1A, RPP30, CHD1L, STX8, IP6K2, SSR2, ARPC5, GBP3, RAB6A, GFUS, SSU72, INTS10, RMP64, RNF123, ACTR10, HSBP1, E2F4, ACTL6A, CHD4, INTS8, ORC3, DIAPH1, PAXIP1,
NUP205, HNRNPL, USP14, ERCC5, SMS, GPN1, ATP6V1A, COA3, TMEM87A, HDHD5, PLCB3, INTS4, USP10, SPCS3, TMEM161A, MCMBP, EML3, TAF1C, MLXIP, MAEA, GAR1, SPCS2, RNF220, SRP68, ASCC2,
CRTC2, ATG9A, INSIG1, EIF3I, NOP2, UFD1, POLR2K, TEPSIN, SETD1B, UPF1, ZDHHC5, DCTN3, PCTP, SMAP1, LSM5, INPP5B, ELOF1, PCYT2, GATD3, EXOSC9, VPS35L, SRP72, VPS16, TSPAN31, CAPN1,
CTNNBL1, SELENOM, PPP2R2A, DCTN6, EML2, CNST, CAPNS1, AP4M1, ALG12, LLGL2, CRNKL1, NAA60, WLS, RNF121, XRCC5, USP21, PCID2, VPS52, DDX18, AP2A2, RFX5, DDX54, DYNC1LI1, MLST8, PPP2R2D,
KRTCAP2, SLC12A6, IP6K1, MTG1, XPO7, PLCB2, RABGGTA, WDR11, NAT10, GBP1, CEP164, ALG3, PEX16, ZC3H4, SLC66A1, IPO5, DERL3, DERL2, CNEP1R1, DCAF1, SSR3, TMEM258, TCP1, IFT122, SLC30A5,
MEI1, MCTS1, NOL11, CCDC28A, INSIG2, CNIH4, DERL1, PSMA1, SMAP2, TCEA2, SMPD4, DOCK2, EXOSC1, CACNA2D3, TXNRD2, FRA10AC1, DAP3, GBP2, GOSR1, MAPK1, RPF1, RELCH, STX6, RASGRP2, HNRNPM,
TMEM80, TRAPPC10, IK, EXOSC2, HNRNPLL, FCHO1, DDB1, SLC44A2, SACM1L, IPO4, CIAO2B, UBA3, AP2A1, LZTR1, RPL4, SLC66A3, ARL16, HARS1, SBNO2, TGS1, KIFAP3, POLA2, HARS2, ATG3, AP1M1,
NAA20, RAPGEF1, IPO9, CRYZL1, RAB6C, ZDHHC18, LMBR1L, CDK5, KCMF1, GPAA1, MED23, CCNK, KANSL2, LAGE3, CAPN2, RINT1, BRMS1, TCEA1, SLC8B1, SLC12A7, PHB2, PPP5C, LSM12, PSMC4, ARPC5L,
TCTN3, DRAM2, DRAP1, PPIL4, RAB6D, ZPR1
